# Netrin mediated repulsion signals

Organism: Homo sapiens
Source: Harmonizome dataset Reactome Pathways 2014
Set type: pathway

Genes (10):
UNC5B, UNC5D, NTN1, DCC, UNC5A, PTK2, SRC, UNC5C, PTPN11, FYN

Link: http://www.reactome.org/PathwayBrowser/#/R-HSA-418886
